deoxyribonuclease IV (phage-T4-induced) activity
Dictyostelium discoideum, Gene Ontology annotations

Catalysis of the endonucleolytic cleavage to 5'-phosphooligonucleotide end-products.

Identifier: GO:0008833
Parent terms: is a DNA endonuclease activity, producing 5'-phosphomonoesters
Aspect: molecular function
Evidence codes: IEA electronic annotation

Genes annotated directly (1):
- apnA (apurinic/apyrimidinic endonuclease): enables, IEA
